# semaphorin receptor complex

Organism: Bos taurus
Source: Gene Ontology annotations
Aspect: cellular component
Evidence codes: IBA biological aspect of ancestor; IEA electronic annotation

A stable binary complex of a semaphorin and a plexin, together forming a functional semaphorin receptor.

Genes annotated directly (7):
- ERBB2 (erb-b2 receptor tyrosine kinase 2): part of, IEA
- PLXND1 (plexin D1): part of, IBA
- PLXNB1 (plexin B1): part of, IBA; IEA
- PLXNB3 (plexin B3): part of, IBA
- PLXNA3 (plexin A3): part of, IBA
- SEMA4D (semaphorin 4D): part of, IEA
- PLXNA1 (plexin A1): part of, IBA; IEA

Identifier: GO:0002116
Synonyms: plexin-neurophilin complex
Parent terms: is a signaling receptor complex
